Disease: Chronic glomerulonephritis
Species: Homo sapiens
Database: DisGeNET, all sources
UMLS: C0152451
Class: Disease or Syndrome

Score below 0.1, mostly text-mined (41):
- ADM (adrenomedullin)
- ADRB2 (adrenoceptor beta 2)
- AGT (angiotensinogen)
- AGTR1 (angiotensin II receptor type 1)
- ALB (albumin)
- C6 (complement C6)
- RUNX1 (RUNX family transcription factor 1)
- CNC2 (Carney complex type 2, multiple neoplasia and lentiginosis)
- CCN2 (cellular communication network factor 2)
- CYBA (cytochrome b-245 alpha chain)
- CYP11B2 (cytochrome P450 family 11 subfamily B member 2)
- ACE (angiotensin I converting enzyme)
- EDN1 (endothelin 1)
- FABP1 (fatty acid binding protein 1)
- GLA (galactosidase alpha)
- GSTM1 (glutathione S-transferase mu 1)
- CFH (complement factor H)
- HIF1A (hypoxia inducible factor 1 subunit alpha)
- HSPA4 (heat shock protein family A (Hsp70) member 4)
- IFI27 (interferon alpha inducible protein 27)
- IL6 (interleukin 6)
- IL18 (interleukin 18)
- MYH9 (myosin heavy chain 9)
- PON2 (paraoxonase 2)
- PRKAR1A (protein kinase cAMP-dependent type I regulatory subunit alpha)
- BRD2 (bromodomain containing 2)
- RXRA (retinoid X receptor alpha)
- CCL2 (C-C motif chemokine ligand 2)
- SLC8A1 (solute carrier family 8 member A1)
- TLR3 (toll like receptor 3)
- TNF (tumor necrosis factor)
- TOP2A (DNA topoisomerase II alpha)
- VEGFA (vascular endothelial growth factor A)
- THEMIS2 (thymocyte selection associated family member 2)
- GADD45G (growth arrest and DNA damage inducible gamma)
- DIANPH
- CD274 (CD274 molecule)
- HILPDA (hypoxia inducible lipid droplet associated)
- IGAN1 (IgA nephropathy)
- CNDP1 (carnosine dipeptidase 1)
- MIR145 (microRNA 145)
